# nucleolar chromatin

Organism: Nakaseomyces glabratus CBS 138
Source: Gene Ontology annotations
Aspect: cellular component
Evidence codes: IEA electronic annotation

The portion of nuclear chromatin associated with the nucleolus; includes the DNA encoding the ribosomal RNA.

Genes annotated directly (1):
- CAGL0M00990g: located in, IEA

Further genes annotated to more specific terms (2):
CAGL0K06941g CAGL0K02431g

Identifier: GO:0030874
Parent terms: is a chromatin; part of nuclear chromosome; part of nucleolus
Child terms with annotated genes: rDNA protrusion (2)
